response to bacterial lipoprotein
Mus musculus, Gene Ontology annotations

Any process that results in a change in state or activity of an organism (in terms of movement, secretion, enzyme production, gene expression, etc.) as a result of a bacterial lipoprotein stimulus.

Identifier: GO:0032493
Parent terms: is a response to molecule of bacterial origin
Child terms with annotated genes: detection of bacterial lipoprotein (4); response to bacterial lipopeptide (6); cellular response to bacterial lipoprotein (6)
Aspect: biological process
Evidence codes: IEA electronic annotation; ISO sequence orthology

Genes annotated directly (3):
- Tlr1 (toll-like receptor 1): involved in, ISO; IEA
- Tlr2 (toll-like receptor 2): involved in, ISO
- Tlr6 (toll-like receptor 6): involved in, ISO; IEA

Further genes annotated to more specific terms (4):
Cd14, Ssc5d, Tirap, Cd36
